# partial central choroid dystrophy

Organism: Homo sapiens
Source: Harmonizome dataset DISEASES Text-mining Gene-Disease Association Evidence Scores
Set type: disease
Association: gene-disease associations from automated text-mining of biomedical literature
Measurement: association by text-mining

OMIM mapping confirmed by DO. [SN]. (Human Disease Ontology, DOID_9822)

Genes (19):
- PRPH2 (peripherin 2)
- GUCA1A (guanylate cyclase activator 1A)
- GUCY2D (guanylate cyclase 2D, retinal)
- PITPNA (phosphatidylinositol transfer protein alpha)
- UNC119 (unc-119 lipid binding chaperone)
- RIMS1 (regulating synaptic membrane exocytosis 1)
- TIMP3 (TIMP metallopeptidase inhibitor 3)
- ABCA4 (ATP binding cassette subfamily A member 4)
- RING1 (ring finger protein 1)
- AIPL1 (AIP like 1 HSP90 co-chaperone)
- EFEMP1 (EGF-like fibulin extracellular matrix protein 1)
- ERG (ETS transcription factor ERG)
- ARRB2 (arrestin beta 2)
- RCVRN (recoverin)
- PLIN2 (perilipin 2)
- PAFAH1B1 (platelet activating factor acetylhydrolase 1b regulatory subunit 1)
- NPR1 (natriuretic peptide receptor 1)
- GUCY2C (guanylate cyclase 2C)
- PROM1 (prominin 1)
